Organism: Homo sapiens
Source: Enrichr library lncHUB lncRNA Co-Expression
Set type: genes whose expression correlates most with the named gene across public RNA-seq samples
Resource: https://amp.pharm.mssm.edu/lnchub/

Genes (100):
- ABCC4 (ATP binding cassette subfamily C member 4 (PEL blood group))
- ADPRM (ADP-ribose/CDP-alcohol diphosphatase, manganese dependent)
- ADRB1 (adrenoceptor beta 1)
- ANO7 (anoctamin 7)
- ARFIP2 (ARF interacting protein 2)
- ARHGEF38 (Rho guanine nucleotide exchange factor 38)
- BBS4 (Bardet-Biedl syndrome 4)
- BEND4 (BEN domain containing 4)
- C1QTNF9B (C1q and TNF related 9B)
- CAMKK2 (calcium/calmodulin dependent protein kinase kinase 2)
- CCDC125 (coiled-coil domain containing 125)
- CERS4 (ceramide synthase 4)
- CHRM1 (cholinergic receptor muscarinic 1)
- CHRNA2 (cholinergic receptor nicotinic alpha 2 subunit)
- COQ6 (coenzyme Q6, monooxygenase)
- CPNE4 (copine 4)
- CREB3L4 (cAMP responsive element binding protein 3 like 4)
- CUX2 (cut like homeobox 2)
- DHRS7 (dehydrogenase/reductase 7)
- DMXL1 (Dmx like 1)
- ENTPD5 (ectonucleoside triphosphate diphosphohydrolase 5)
- ERGIC1 (endoplasmic reticulum-golgi intermediate compartment 1)
- FAAH (fatty acid amide hydrolase)
- FAM111A (FAM111 trypsin like peptidase A)
- FAM174B (family with sequence similarity 174 member B)
- FBXO25 (F-box protein 25)
- FOLH1 (folate hydrolase 1)
- FOXA1 (forkhead box A1)
- H2AJ (H2A.J histone)
- H2BC21 (H2B clustered histone 21)
- HMG20B (high mobility group 20B)
- HOXB13 (homeobox B13)
- KLK3 (kallikrein related peptidase 3)
- KLK4 (kallikrein related peptidase 4)
- LENG9 (leukocyte receptor cluster member 9)
- LIG3 (DNA ligase 3)
- MACO1 (macoilin 1)
- MCCC2 (methylcrotonyl-CoA carboxylase subunit 2)
- MESP1 (mesoderm posterior bHLH transcription factor 1)
- MIA3 (MIA SH3 domain ER export factor 3)
- MPC2 (mitochondrial pyruvate carrier 2)
- MTARC1 (mitochondrial amidoxime reducing component 1)
- MTERF4 (mitochondrial transcription termination factor 4)
- MTREX (Mtr4 exosome RNA helicase)
- NAAA (N-acylethanolamine acid amidase)
- NANS (N-acetylneuraminate synthase)
- NECAB3 (N-terminal EF-hand calcium binding protein 3)
- NEDD4L (NEDD4 like E3 ubiquitin protein ligase)
- NKX3-1 (NK3 homeobox 1)
- OR51E2 (olfactory receptor family 51 subfamily E member 2)
- OR52R1 (olfactory receptor family 52 subfamily R member 1)
- PABPC1L2B (poly(A) binding protein cytoplasmic 1 like 2B)
- PCNX4 (pecanex 4)
- PDE9A (phosphodiesterase 9A)
- PGM3 (phosphoglucomutase 3)
- PIGH (phosphatidylinositol glycan anchor biosynthesis class H)
- PLPP6 (phospholipid phosphatase 6)
- PNPLA7 (patatin like domain 7, lysophospholipase)
- POLN (DNA polymerase nu)
- POTEG (POTE ankyrin domain family member G)
- POTEH (POTE ankyrin domain family member H)
- POTEM (POTE ankyrin domain family member M)
- PPP3CA (protein phosphatase 3 catalytic subunit alpha)
- PRAC1 (PRAC1 small nuclear protein)
- PRAC2 (PRAC2 small nuclear protein)
- RAB3B (RAB3B, member RAS oncogene family)
- RABEP2 (rabaptin, RAB GTPase binding effector protein 2)
- RDH11 (retinol dehydrogenase 11)
- RWDD2A (RWD domain containing 2A)
- SLC25A16 (solute carrier family 25 member 16)
- SLC30A4 (solute carrier family 30 member 4)
- SLC45A3 (solute carrier family 45 member 3)
- SORD (sorbitol dehydrogenase)
- SPDEF (SAM pointed domain containing ETS transcription factor)
- SPON2 (spondin 2)
- STEAP1 (STEAP family member 1)
- STEAP2 (STEAP2 metalloreductase)
- TBL1Y (transducin beta like 1 Y-linked)
- TESK2 (testis associated actin remodelling kinase 2)
- TIGD6 (tigger transposable element derived 6)
- TMEFF2 (transmembrane protein with EGF like and two follistatin like domains 2)
- TMEM268 (transmembrane protein 268)
- TMPRSS2 (transmembrane serine protease 2)
- TRIM36 (tripartite motif containing 36)
- TRIM68 (tripartite motif containing 68)
- TRPM4 (transient receptor potential cation channel subfamily M member 4)
- TRPM8 (transient receptor potential cation channel subfamily M member 8)
- TRPV6 (transient receptor potential cation channel subfamily V member 6)
- TTC6 (tetratricopeptide repeat domain 6)
- TUT7 (terminal uridylyl transferase 7)
- TXNDC16 (thioredoxin domain containing 16)
- TXNRD2 (thioredoxin reductase 2)
- YIPF1 (Yip1 domain family member 1)
- ZNF233 (zinc finger protein 233)
- ZNF30 (zinc finger protein 30)
- ZNF350 (zinc finger protein 350)
- ZNF577 (zinc finger protein 577)
- ZNF613 (zinc finger protein 613)
- ZNF615 (zinc finger protein 615)
- ZNF761 (zinc finger protein 761)

Set: LINC02193
